# Cpaapa

Organism: Caenorhabditis elegans
Source: WormBase anatomy annotations

embryonic cell

Genes expressed here (5):
- nhr-2 (Nuclear hormone receptor family member nhr-2): WBPaper00002779
- hcp-3 (Histone H3-like centromeric protein hcp-3): uncertain, WBPaper00005281
- lin-14 (Protein lin-14): WBPaper00001137; WBPaper00001468
- pal-1 (Homeobox protein pal-1): WBPaper00004499
- elt-3 (Transcription factor elt-3): WBPaper00003515 | enriched, WBPaper00061340

Genes expressed here: WBPaper00040986 (8):
myrf-2, R144.3, cdc-5L, rbm-26, swsn-7, egl-5, ceh-21, elt-6

Genes expressed here: enriched, WBPaper00061340 (299):
B0410.3, C48E7.1, ptr-23, E04F6.6, D1005.2, cyp-13A10, Y57G11C.31, mlt-8, sym-1, nekl-2, nhr-147, nhr-62, cpin-1, T22B7.3, srb-19, F37A4.4, dmsr-13, gmap-1, prx-5, cal-5, mab-21, noah-1, gst-42, wrt-10, ZK1307.1,
C17C3.1, cyp-13B2, rmd-2, txdc-12.1, lfe-2, C31H2.4, tbx-8, ZK669.2, F45E10.2, nhr-97, let-653, W10C8.5, F46F11.7, dpy-14, Y110A2AL.4, cutl-2, nhr-178, ttr-20, C24B5.4, Y102A11A.5, nit-1, upp-1, Y47G6A.21, igdb-3, dsl-6,
acsd-1, T28C6.8, ins-34, ceeh-1, F41E7.2, mlt-3, R11F4.1, Y77E11A.23, alh-10, rips-1, Y58A7A.2, B0393.5, ZK402.3, F16B4.4, F41E6.5, Y38H8A.1, cyp-34A1, cat-4, chw-1, spe-27, mtre-1, R01H10.4, qdpr-1, F55C9.5, ifa-3,
T01D1.8, odc-1, T19B10.5, cima-1, far-5, maoc-1, pgph-3, nlp-31, ugt-58, ZK550.6, F32H2.6, C49F5.13, Y54E5A.8, nnt-1, F15B9.8, aldo-2, rml-3, R148.5, cht-1, nhx-1, C26F1.1, pcbd-1, F11E6.4, Y105C5B.9, Y37A1A.2,
K01A2.5, Y55B1BL.1, clec-196, ugt-60, hecw-1, acbp-3, aco-1, pmp-2, amdh-1, argn-1, ttc-36, T14B4.5, cyp-13B1, best-3, F59D6.1, phdh-1, tag-10, tdo-2, C15A11.7, dhs-28, sqt-3, dhs-21, T25B9.1, srm-1, Y37E3.30,
gpdh-1, dsl-3, R05D3.9, mca-1, haao-1, hxk-1, cpg-8, pyk-2, cyn-6, col-121, F58H10.1, pmt-2, pgph-2, nhr-57, F31C3.6, Y71F9B.9, col-43, H40L08.2, nlp-33, chpf-2, mfsc-1, sre-16, nhr-43, dcar-1, ZK632.4,
sqrd-1, col-76, R08E5.1, pah-1, far-3, C06C3.4, lact-5, lrp-1, dhs-27, C47E12.13, gst-20, hgo-1, ptr-1, mlt-11, gst-19, txdc-12.2, C05C8.7, ddx-19, ptr-25, C39D10.8, taap-1, F45D3.4, ahcy-1, cyp-29A4, acs-5,
nsph-1.2, F45E1.4, fbxa-46, nab-1, C26B9.3, swm-1, nhr-208, Y54E10A.17, Y45F10B.59, K09G1.1, fbxa-42, nhx-3, F48F7.3, Y62E10A.19, slc-25A29, ras-2, sma-1, K02E10.4, sams-1, txt-5, dpy-11, mlt-2, K10D3.6, vab-19, noah-2,
kynu-1, dpy-10, dpy-7, rhr-2, ZK185.3, F57B9.1, aass-1, T27D12.6, dct-6, ugt-61, C27D8.2, let-4, gpdh-2, pmt-1, dbd-2, fbn-1, dhs-4, F53B3.5, rml-4, gtnt-2, C06E7.88, cki-2, F37C4.4, acn-1, ZK380.5,
acox-1.1, B0205.4, fkb-3, ven-1, C29E4.15, pdi-2, bus-18, B0365.9, F45D3.3, F11E6.9, idh-1, nlp-29, T04F3.1, fasn-1, C27D8.3, gly-6, Y9C9A.5, T09A5.4, T19C4.1, ttr-3, T24C12.3, dpy-17, srlf-1, Y22D7AL.9, sru-20,
alh-9, col-176, frpr-7, nac-1, ttr-2, F41C3.2, nhr-14, VC5.2, F46G11.6, C35E7.10, F55C9.3, lips-10, Y23H5B.8, gtnt-51, H41C03.1, tatn-1, Y41D4B.6, rhy-1, cpg-24, clec-1, dpy-3, F32H5.3, D1014.2, cest-24, C31C9.7,
D2023.1, F59C6.16, cbl-1, C51E3.6, nac-2, fah-1, F11A5.9, cpg-20, lam-3, C44E12.1, sri-40, grsp-3, dhp-1, ZC449.2, hpd-1, dpy-2, C44C1.1, Y15E3A.4, cysl-2, dhs-8, aagr-4, ttr-18, rml-5, hch-1

Identifier: WBbt:0005886
Parent terms: is a embryonic cell
